Organism: Homo sapiens
Source: Enrichr library lncHUB lncRNA Co-Expression
Set type: genes whose expression correlates most with the named gene across public RNA-seq samples
Resource: https://amp.pharm.mssm.edu/lnchub/

Genes (100):
- ADAM20 (ADAM metallopeptidase domain 20)
- ALMS1 (ALMS1 centrosome and basal body associated protein)
- ANKAR (ankyrin and armadillo repeat containing)
- ANKRD36 (ankyrin repeat domain 36)
- ANKRD36B (ankyrin repeat domain 36B)
- ANKRD61 (ankyrin repeat domain 61)
- ATAD2B (ATPase family AAA domain containing 2B)
- BAZ2B (bromodomain adjacent to zinc finger domain 2B)
- BDP1 (BDP1 general transcription factor IIIB subunit)
- BIRC6 (baculoviral IAP repeat containing 6)
- BLTP1 (bridge-like lipid transfer protein family member 1)
- BRAF (B-Raf proto-oncogene, serine/threonine kinase)
- BRWD1 (bromodomain and WD repeat domain containing 1)
- C11orf65 (chromosome 11 open reading frame 65)
- CCDC144A (coiled-coil domain containing 144A)
- CCDC7 (coiled-coil domain containing 7)
- CHD9 (chromodomain helicase DNA binding protein 9)
- DDI2 (DDI proteasomal shuttling factor 2)
- DEFB121 (defensin beta 121)
- DIP2C-AS1 (DIP2C antisense RNA 1)
- ELK4 (ETS transcription factor ELK4)
- ERCC6L2 (ERCC excision repair 6 like 2)
- GCNT7 (glucosaminyl (N-acetyl) transferase family member 7)
- GDAP2 (ganglioside induced differentiation associated protein 2)
- GPR18 (G protein-coupled receptor 18)
- GPR52 (G protein-coupled receptor 52)
- HAPSTR1 (HUWE1 associated protein modifying stress responses)
- HELZ (helicase with zinc finger)
- INO80D (INO80 complex subunit D)
- KCNRG (potassium channel regulator)
- KMT2C (lysine methyltransferase 2C)
- LCOR (ligand dependent nuclear receptor corepressor)
- LNPEP (leucyl and cystinyl aminopeptidase)
- LPP (LIM domain containing preferred translocation partner in lipoma)
- MALT1 (MALT1 paracaspase)
- MAP3K2 (mitogen-activated protein kinase kinase kinase 2)
- MBD5 (methyl-CpG binding domain protein 5)
- MGA (MAX dimerization protein MGA)
- N4BP2L2 (NEDD4 binding protein 2 like 2)
- NFAT5 (nuclear factor of activated T cells 5)
- NHLRC2 (NHL repeat containing 2)
- NOTCH2NLA (notch 2 N-terminal like A)
- OCLM
- OR1B1 (olfactory receptor family 1 subfamily B member 1)
- OR1L4 (olfactory receptor family 1 subfamily L member 4)
- OR1L6 (olfactory receptor family 1 subfamily L member 6)
- OR2D2 (olfactory receptor family 2 subfamily D member 2)
- OR51A7 (olfactory receptor family 51 subfamily A member 7)
- OR51C1 (olfactory receptor family 51 subfamily C member 1)
- OR51F2 (olfactory receptor family 51 subfamily F member 2)
- OR51S1 (olfactory receptor family 51 subfamily S member 1)
- OR51T1 (olfactory receptor family 51 subfamily T member 1)
- PBOV1 (prostate and breast cancer overexpressed 1)
- PHC3 (polyhomeotic homolog 3)
- PLEKHA3 (pleckstrin homology domain containing A3)
- POU5F2 (POU domain class 5, transcription factor 2)
- PRSS48 (serine protease 48)
- PURA (purine rich element binding protein A)
- RALGAPA1 (Ral GTPase activating protein catalytic subunit alpha 1)
- RAX (retina and anterior neural fold homeobox)
- RC3H1 (ring finger and CCCH-type domains 1)
- SHPRH (SNF2 histone linker PHD RING helicase)
- SPATA31G1 (SPATA31 subfamily G member 1)
- SPDYE1 (speedy/RINGO cell cycle regulator family member E1)
- SPDYE5 (speedy/RINGO cell cycle regulator family member E5)
- SPMIP2 (sperm microtubule inner protein 2)
- STX17 (syntaxin 17)
- TAS2R13 (taste 2 receptor member 13)
- TAS2R19 (taste 2 receptor member 19)
- TAS2R3 (taste 2 receptor member 3)
- TAS2R30 (taste 2 receptor member 30)
- TAS2R31 (taste 2 receptor member 31)
- TAS2R4 (taste 2 receptor member 4)
- TAS2R46 (taste 2 receptor member 46)
- TAS2R50 (taste 2 receptor member 50)
- THAP6 (THAP domain containing 6)
- TNRC6B (trinucleotide repeat containing adaptor 6B)
- TYW5 (tRNA-yW synthesizing protein 5)
- UBN2 (ubinuclein 2)
- USF3 (upstream transcription factor family member 3)
- USP45 (ubiquitin specific peptidase 45)
- UTRN (utrophin)
- VPS13A (vacuolar protein sorting 13 homolog A)
- VPS13B (vacuolar protein sorting 13 homolog B)
- VPS13C (vacuolar protein sorting 13 homolog C)
- WDR74 (WD repeat domain 74)
- XRN1 (5'-3' exoribonuclease 1)
- ZBTB20 (zinc finger and BTB domain containing 20)
- ZBTB37 (zinc finger and BTB domain containing 37)
- ZC3H6 (zinc finger CCCH-type containing 6)
- ZNF460 (zinc finger protein 460)
- ZNF483 (zinc finger protein 483)
- ZNF484 (zinc finger protein 484)
- ZNF493 (zinc finger protein 493)
- ZNF717 (zinc finger protein 717)
- ZNF782 (zinc finger protein 782)
- ZNF808 (zinc finger protein 808)
- ZNF852 (zinc finger protein 852)
- ZNF891 (zinc finger protein 891)
- ZNF91 (zinc finger protein 91)

Set: ZBTB20-AS2
